Organism: Homo sapiens
Source: miEAA, GO Annotations indirect mature

microRNAs (15):
hsa-miR-3907, hsa-miR-4735-3p, hsa-miR-196a-5p, hsa-miR-624-3p, hsa-let-7b-5p, hsa-miR-300, hsa-miR-18b-5p, hsa-miR-3606-5p, hsa-miR-3934-3p, hsa-miR-6073, hsa-miR-381-3p, hsa-miR-493-3p, hsa-miR-18a-5p, hsa-miR-196b-5p, hsa-miR-218-5p

microRNA set: maintenance of protein location (GO:0045185)
